Cell type: Macrophage, Undefined
Species: Mus musculus
Database: CellMarker 2.0
Cell Ontology: CL:0000235
Papers: Macrophage lineage cells in inflammation: characterization by colony-stimulating factor-1 (CSF-1) receptor (c-Fms), ER-MP58, and ER-MP20 (Ly-6C) expression. Blood 1998 (PMID 9694732) | Macrophage galactose-type C-type lectins as novel markers for alternatively activated macrophages elicited by parasitic infections and allergic airway inflammation. Journal of leukocyte biology 2004 (PMID 15591125) | Interplay of macrophages and T cells in the lung vasculature. American journal of physiology. Lung cellular and molecular physiology 2012 (PMID 22387295) | The Role of Metabolic Remodeling in Macrophage Polarization and Its Effect on Skeletal Muscle Regeneration. Antioxidants & redox signaling 2019 (PMID 30070144) | Disruption of circadian rhythm by alternating light-dark cycles aggravates atherosclerosis development in APOE*3-Leiden.CETP mice. Journal of pineal research 2019 (PMID 31599473) | Single-cell transcriptomics of the naked mole-rat reveals unexpected features of mammalian immunity. PLoS biology 2019 (PMID 31751331) | Connectivity mapping of a chronic kidney disease progression signature identified lysine deacetylases as novel therapeutic targets. Kidney international 2020 (PMID 32418621) | Rate of replenishment and microenvironment contribute to the sexually dimorphic phenotype and function of peritoneal macrophages. Science immunology 2020 (PMID 32561560)
Tissue: Undefined
Condition: normal

Marker genes (48):
- Csf1r (colony stimulating factor 1 receptor): reported as CD115; company (PMID )
- S100a1 (S100 calcium binding protein A1): reported as S100; experiment (PMID 22387295)
- Cd40 (CD40 antigen): company (PMID )
- Itgb2 (integrin beta 2): experiment (PMID 31599473)
- Itgal (integrin alpha L): experiment (PMID 31599473)
- Itgam (integrin alpha M): company (PMID ); experiment (PMID 34253061)
- Cd74 (CD74 antigen (invariant polypeptide of major histocompatibility complex, class II antigen-associated)): review (PMID 33618746)
- C1qc (complement component 1, q subcomponent, C chain): experiment (PMID 34995099)
- Pecam1 (platelet/endothelial cell adhesion molecule 1): experiment (PMID 22387295)
- Tnfsf18 (tumor necrosis factor (ligand) superfamily, member 18): company (PMID )
- Adgre1 (adhesion G protein-coupled receptor E1): reported as F4/80; company (PMID ); experiment (PMID 32418621, 32987028, 34253061, 34995099, 35449415)
- CD107: company (PMID )
- Fcgr3 (Fc receptor, IgG, low affinity III): reported as CD16; company (PMID )
- Galectin-3: company (PMID )
- Lyve1 (lymphatic vessel endothelial hyaluronan receptor 1): experiment (PMID 33031383)
- Ly6g (lymphocyte antigen 6 family member G): company (PMID )
- F8 (coagulation factor VIII): reported as FVIII; experiment (PMID 22387295)
- Prg4 (proteoglycan 4 (megakaryocyte stimulating factor, articular superficial zone protein)): experiment (PMID 32561560)
- Lycopersicon Esculentum Lectin: experiment (PMID 22387295)
- Mertk (MER proto-oncogene tyrosine kinase): company (PMID )
- Macrophage galactose-type C-type lectin: experiment (PMID 15591125)
- Vsig4 (V-set and immunoglobulin domain containing 4): experiment (PMID 32561560)
- CD282: company (PMID )
- Ptprc (protein tyrosine phosphatase receptor type C): company (PMID ); experiment (PMID 34253061)
- MHC Class II: company (PMID )
- Fcgr2b (Fc receptor, IgG, low affinity IIb): reported as CD32; company (PMID )
- Fcgr1 (Fc receptor, IgG, high affinity I): reported as CD64; company (PMID ); experiment (PMID 33031383, 34995099)
- Prom1 (prominin 1): reported as CD133; experiment (PMID 22387295)
- F4: experiment (PMID 31599473)
- Gpnmb (glycoprotein (transmembrane) nmb): company (PMID ); experiment (PMID 35449415)
- Kit (Kit proto-oncogene receptor tyrosine kinase): reported as CD117; experiment (PMID 22387295)
- Cd68 (CD68 antigen): experiment (PMID 31751331, 32418621)
- Tgfb2 (transforming growth factor, beta 2): experiment (PMID 32561560)
- Sbds (SBDS ribosome maturation factor): reported as SDS; review (PMID 34850092)
- c-Fms: experiment (PMID 9694732)
- Cd200r1 (CD200 receptor 1): reported as CD200R; review (PMID 30070144)
- Arg1 (arginase, liver): experiment (PMID 35449415)
- Axl (AXL receptor tyrosine kinase): company (PMID )
- Icam2 (intercellular adhesion molecule 2): experiment (PMID 32561560)
- Sell (selectin, lymphocyte): reported as CD62L; experiment (PMID 31599473)
- Fcer1g (Fc receptor, IgE, high affinity I, gamma polypeptide): reported as CD23; review (PMID 30070144)
- C1qa (complement component 1, q subcomponent, alpha polypeptide): experiment (PMID 31751331, 34737275, 34995099)
- Zfp120 (zinc finger protein 120): reported as F80; experiment (PMID 31599473)
- CD284: company (PMID )
- transglutaminase-2: review (PMID 30070144)
- C1qb (complement component 1, q subcomponent, beta polypeptide): experiment (PMID 31751331, 34737275, 34995099)
- Kdr (kinase insert domain protein receptor): experiment (PMID 22387295)
- Cd14 (CD14 antigen): experiment (PMID 34995099)
